Organism: Homo sapiens
Source: miEAA, miRWalk GO mature

microRNAs (9):
hsa-miR-1226-3p, hsa-miR-16-5p, hsa-miR-192-5p, hsa-miR-193b-3p, hsa-miR-215-5p, hsa-miR-26b-5p, hsa-miR-92a-3p, hsa-miR-96-5p, hsa-miR-98-5p

microRNA set: GO0004663 rab geranylgeranyltransferase activity
